Organism: Mus musculus
Source: MSigDB 2026.2.Mm, GO molecular function

Members (24):
- Aifm3 (apoptosis-inducing factor, mitochondrion-associated 3)
- AK157302 (cDNA sequence AK157302)
- Aox1 (aldehyde oxidase 1)
- Aox2 (aldehyde oxidase 2)
- Aox3 (aldehyde oxidase 3)
- Aox4 (aldehyde oxidase 4)
- Bola2 (bolA family member 2)
- Ciapin1 (cytokine induced apoptosis inhibitor 1)
- Cisd1 (CDGSH iron sulfur domain 1)
- Cisd2 (CDGSH iron sulfur domain 2)
- Cisd3 (CDGSH iron sulfur domain 3)
- Cmah (cytidine monophospho-N-acetylneuraminic acid hydroxylase)
- Fdx1 (ferredoxin 1)
- Fdx2 (ferredoxin 2)
- Fxn (frataxin)
- Isca1 (iron-sulfur cluster assembly 1)
- Isca2 (iron-sulfur cluster assembly 2)
- Iscu (iron-sulfur cluster assembly enzyme)
- Nfu1 (NFU1 iron-sulfur cluster scaffold)
- Rfesd (Rieske (Fe-S) domain containing)
- Sdhb (succinate dehydrogenase complex, subunit B, iron sulfur (Ip))
- Slc25a39 (solute carrier family 25, member 39)
- Uqcrfs1 (ubiquinol-cytochrome c reductase, Rieske iron-sulfur polypeptide 1)
- Xdh (xanthine dehydrogenase)

Gene set: GOMF_2_IRON_2_SULFUR_CLUSTER_BINDING
2 iron, 2 sulfur cluster binding
Exact source: GO:0051537
